Organism: Canis lupus familiaris
Source: Gene Ontology annotations
Aspect: biological process
Evidence codes: IEA electronic annotation

Genes annotated directly (1):
- BHMT2 (betaine--homocysteine S-methyltransferase 2): involved in, IEA

GO term: S-methylmethionine metabolic process
The chemical reactions and pathways involving S-methyl-methionine (SMM). SMM can be converted to methionine by donating a methyl group to homocysteine, and concurrent operation of this reaction and that mediated by MMT sets up the SMM cycle.
Identifier: GO:0033477
Synonyms: S-methylmethionine metabolism
Parent terms: is a modified amino acid metabolic process; is a sulfur compound metabolic process
